Organism: Drosophila melanogaster
Source: Alliance of Genome Resources disease annotations
Evidence codes: IEA electronic annotation

Associated genes (1):
- dia (diaphanous): implicated via orthology, IEA based on DIAPH2 (Hsa)

Disease: primary ovarian insufficiency 2A
A primary ovarian insufficiency that has material basis in mutation in the DIAPH2 gene on chromosome Xq22.
Identifier: DOID:0080858
Synonyms: DIAPH2-RELATED CONDITION; POF2A; premature ovarian failure 2A
Parent terms: is a X-linked dominant disease; is a primary ovarian insufficiency
